GO term: fructose import across plasma membrane
Species: Mus musculus
Database: Gene Ontology annotations
Description: The directed movement of fructose substance from outside of a cell, across the plasma membrane and into the cytosol.
Identifier: GO:1990539
Synonyms: fructose uptake
Parent terms: is a fructose transmembrane transport; is a hexose import across plasma membrane
Aspect: biological process
Evidence codes: IEA electronic annotation; IMP mutant phenotype; ISO sequence orthology

Genes annotated directly (1):
- Slc2a5 (solute carrier family 2 (facilitated glucose transporter), member 5): involved in, IMP PMID:26071406; ISO; IEA
